# pelizaeus-merzbacher disease

Organism: Homo sapiens
Source: Harmonizome dataset DISEASES Text-mining Gene-Disease Association Evidence Scores
Set type: disease
Association: gene-disease associations from automated text-mining of biomedical literature
Measurement: association by text-mining

OMIM mapping confirmed by DO. [SN]. (Human Disease Ontology, DOID_3210)

Genes (52):
- PLP1 (proteolipid protein 1)
- GJC2 (gap junction protein gamma 2)
- GPM6B (glycoprotein M6B)
- RAB9B (RAB9B, member RAS oncogene family)
- IFT122 (intraflagellar transport 122)
- PLLP (plasmolipin)
- IL1RAPL2 (interleukin 1 receptor accessory protein like 2)
- NXF3 (nuclear RNA export factor 3)
- SLC17A5 (solute carrier family 17 member 5)
- MAG (myelin associated glycoprotein)
- MBP (myelin basic protein)
- SLC16A2 (solute carrier family 16 member 2)
- NXF5 (nuclear RNA export factor 5)
- CHCHD4 (coiled-coil-helix-coiled-coil-helix domain containing 4)
- PEX7 (peroxisomal biogenesis factor 7)
- ZNF202 (zinc finger protein 202)
- AIMP1 (aminoacyl tRNA synthetase complex interacting multifunctional protein 1)
- HYCC1 (hyccin PI4KA lipid kinase complex subunit 1)
- CNP (2',3'-cyclic nucleotide 3' phosphodiesterase)
- NXF2 (nuclear RNA export factor 2)
- NXF2B (nuclear RNA export factor 2B)
- NPAS4 (neuronal PAS domain protein 4)
- MAL (mal, T cell differentiation protein (MAL blood group))
- L1CAM (L1 cell adhesion molecule)
- ASPA (aspartoacylase)
- MALL (mal, T cell differentiation protein like)
- PMP22 (peripheral myelin protein 22)
- OLIG1 (oligodendrocyte transcription factor 1)
- CHRM1 (cholinergic receptor muscarinic 1)
- NIPA1 (NIPA magnesium transporter 1)
- COL4A5 (collagen type IV alpha 5 chain)
- PCYT1A (phosphate cytidylyltransferase 1A, choline)
- GFER (growth factor, augmenter of liver regeneration)
- BTK (Bruton tyrosine kinase)
- GFAP (glial fibrillary acidic protein)
- LMNB1 (lamin B1)
- OLIG2 (oligodendrocyte transcription factor 2)
- YY1 (YY1 transcription factor)
- GAPDH (glyceraldehyde-3-phosphate dehydrogenase)
- SOX10 (SRY-box transcription factor 10)
- HSPD1 (heat shock protein family D (Hsp60) member 1)
- SUMF2 (sulfatase modifying factor 2)
- RELN (reelin)
- GLS (glutaminase)
- ARSA (arylsulfatase A)
- ARSH (arylsulfatase family member H)
- GALC (galactosylceramidase)
- KLF4 (KLF transcription factor 4)
- DICER1 (dicer 1, ribonuclease III)
- PGRMC1 (progesterone receptor membrane component 1)
- AIF1 (allograft inflammatory factor 1)
- XBP1 (X-box binding protein 1)
